Organism: Mus musculus
Source: DIANA-TarBase v9

Targets supported by HITS-CLIP (2):
Arf2 Iigp1

microRNA: mmu-miR-6973b-3p
